# GO0018024 histone lysine n methyltransferase activity

Organism: Mus musculus
Source: miEAA, miRWalk GO mature

microRNAs (21):
mmu-miR-124-3p, mmu-miR-125b-5p, mmu-miR-136-5p, mmu-miR-137-3p, mmu-miR-149-5p, mmu-miR-15a-5p, mmu-miR-17-5p, mmu-miR-181a-5p, mmu-miR-19b-3p, mmu-miR-214-3p, mmu-miR-223-3p, mmu-miR-24-3p, mmu-miR-26a-5p, mmu-miR-301b-3p, mmu-miR-30e-5p, mmu-miR-324-3p, mmu-miR-340-5p, mmu-miR-34b-5p, mmu-miR-541-5p, mmu-miR-7b-5p, mmu-miR-9-5p
